Organism: Drosophila melanogaster
Source: Gene Ontology annotations
Aspect: biological process
Evidence codes: IBA biological aspect of ancestor; IC inferred by curator; IDA direct assay; IEA electronic annotation; IGI genetic interaction; IMP mutant phenotype; ISS sequence or structural similarity

Genes annotated directly (12):
- CG42638 (uncharacterized protein): involved in, IMP PMID:15866891
- CG6230 (uncharacterized protein): involved in, IBA; ISS PMID:12058017
- Cpn (Calphotin): involved in, IMP PMID:23077055; IC PMID:8094559
- Itpr (Inositol 1,4,5,-trisphosphate receptor): involved in, IMP PMID:20107057
- Oamb (Octopamine receptor in mushroom bodies): involved in, IDA PMID:15816867; IMP PMID:21478261
- PMCA (plasma membrane calcium ATPase): involved in, IMP PMID:15866891
- RyR (Ryanodine receptor): involved in, IEA
- Seipin (seipin): involved in, IMP PMID:24807223
- SERCA (Sarco/endoplasmic reticulum Ca(2+)-ATPase): involved in, IMP PMID:15520268; IMP PMID:16899722; IGI with RyR PMID:24098595; IBA
- SPoCk (Secretory Pathway Calcium atpase): involved in, IMP PMID:16609144; IBA
- Trpml (Transient receptor potential cation channel, mucolipin): involved in, IMP PMID:15866891
- up (upheld): involved in, IMP PMID:121656

Genes annotated directly: involved in, IBA (15):
anne, Calx, CG1090, CG12061, CG12376, CG13223, CG14743, CG14744, CG17167, CG33932, CG5348, Nckx30C, scaf6, Stim, zyd

Further genes annotated to more specific terms (23):
- Asph (Aspartyl beta-hydroxylase)
- BI-1 (Bax Inhibitor-1)
- CG10470 (uncharacterized protein)
- CG11367 (uncharacterized protein)
- CG17593 (uncharacterized protein)
- CG1840 (uncharacterized protein)
- CG42542 (uncharacterized protein)
- CG4704 (uncharacterized protein)
- DAT (Dopamine transporter)
- Dop1R1 (Dopamine 1-like receptor 1)
- Dop1R2 (Dopamine 1-like receptor 2)
- emei (emei)
- EMRE (Essential MCU regulator)
- MCU (Mitochondrial calcium uniporter)
- MICU1 (Mitochondrial calcium uptake 1)
- MICU3 (Mitochondrial calcium uptake 3)
- Pdzd8 (PDZ domain containing 8)
- SelG (Selenoprotein G)
- sesB (stress-sensitive B)
- THADA (THADA)
- trp (transient receptor potential)
- Trpgamma (Transient receptor potential cation channel gamma)
- trpl (transient receptor potential-like)

GO term: intracellular calcium ion homeostasis
A homeostatic process involved in the maintenance of a steady state level of calcium ions within a cell.
Identifier: GO:0006874
Synonyms: cellular calcium ion homeostasis
Parent terms: is a intracellular monoatomic cation homeostasis; is a calcium ion homeostasis
Child terms with annotated genes: Golgi calcium ion homeostasis (1); endoplasmic reticulum calcium ion homeostasis (7); regulation of cytosolic calcium ion concentration (10); mitochondrial calcium ion homeostasis (8)
